Organism: Homo sapiens
Source: ChEA3 tissue library, ovary
Content: genes co-expressed with the factor in samples of this tissue

Co-expressed genes (300):
PCNX3, STAB1, TYMP, MYO9B, VEGFB, FCGR2A, SBF1, NCOR2, PRR12, NOTCH1, TNK2, FBXL14, RAI1, LZTR1, EXOC3L4, ANAPC2, NLRC5, MED16, FBLN2, CYBC1, TBC1D22A, KMT2B, GAK, FOXK1, CSK,
MYO15B, VPS51, SCAND3, CTC1, MAPK9, SETD1B, GRK2, SRCAP, TMC8, GGA2, ZDHHC8, DENND4B, TECPR1, ATP2A3, MAPK10, RNF44, KMT2D, PRMT2IP, SGSH, DGKA, ZNF75A, AC016739.2, PLXNA1, TNFRSF14, ACAP3,
D2HGDH, TMC5, PLXND1, NPEPL1, LTBP3, MOV10, HNRNPA1L3, SNED1, BAZ2A, ARHGEF10L, RNPEPL1, ADGRA2, HDAC5, MN1, DGKQ, CORO1A, DNAJC5, RBM14-RBM4, OBSCN, ZNF710, AMDHD2, LRP1, CCDC88C, MLYCD, HDAC10,
MAU2, HCFC1, RAPGEF1, ANKRD13D, HINT3, MRNIP, PARP10, ARHGAP45, ABTB1, CACFD1, PIGL, GTPBP1, CICP14, PLXNB2, CAMTA2, WFS1, TNFRSF1A, MEGF6, TTYH3, ABCA2, KLF13, MNT, FAM180B, INF2, LRP3,
ATP13A1, TBCD, ADCY9, GMIP, LRP5, H2BP1, ARVCF, AHDC1, DTX2P1, PACS2, TRPV1, PTK2B, MINK1, ZC3H4, SHANK3, ZBTB45, PTPRCAP, DPP9, MYO1G, NLRC3, SH3TC1, SLC12A7, EMILIN1, ITGB2, HES7,
ZAP70, TESK1, FMNL1, MICALL2, PYCARD, MGAT3, UBAP2L, RP11-274B21.2, PRKD2, SEPTIN1, MIB2, CSKMT, KLHL26, ERF, TMEM175, AKNA, JAG2, PKD1P1, SLC15A3, GIGYF1, TOM1, RP11-188C12.2, GAA, SIPA1, ADCY7,
FBRS, HBA1, RNH1, CUL9, CDC5L, SLC22A20P, NRROS, JMJD7-PLA2G4B, FAAP100, PGAP6, KDM4B, FAM193A, GPR68, PPP1R9B, GMPPB, ZNF324, TMEM127, AKT1, SKI, LEMD2, PASK, NOP56, AC027682.1, CTBP1, VWF,
NFIC, IL21R, ACTR1B, RP11-1212A22.1, PDLIM2, GSE1, BRF1, BCL9L, FZR1, PANK4, RASSF1, ZNF335, NOTCH4, EP400, TBC1D10C, NISCH, FBXO46, ITGAL, RXRA, TMEM39B, SIAE, CHFR, TMEM129, NFKBID, BRD4,
HERC2, ARHGEF1, ENGASE, SCNN1D, RHBDF2, MMP9, RHBDF1, CARD11, TRIM41, ANKMY1, NEURL4, MICAL1, PREX1, FURIN, PPP1R37, WDR13, SASH3, STAT5A, SLC38A10, GET4, TMEM259, SART1, MXD4, APLNR, UCKL1,
PRICKLE3, DMPK, WDR24, MIDN, EHMT1, METTL13, DAB2IP, MAN2C1, B4GALT7, CARD9, TNS2, NCKAP1L, CTDSP1, ZZEF1, RASA4B, RP5-877J2.1, CST3, RABEP2, COL6A2, JMJD4, MAP1S, TRABD, KLHL21, ZMIZ2, CROCCP2,
PHRF1, RTEL1-TNFRSF6B, SLX4, HDAC4, TPCN2, ACTG2, PNPLA6, FMNL3, FBXL18, TEP1, AC127070.1, FAM20C, SCUBE2, CACNA1H, SH2D3C, RCN3, TNFSF12, ADAM8, IBA57, MOCS3, ADAMTS10, VASH1, CAMKK2, FAM53B, CD79A,
RBM10, IKZF1, CSF1R, RHOH, PKD1P6, RARA, ZNF446, TOLLIP, DGKZ, CACNA1B, ARHGAP4, CARMIL2, SLC26A1, PRDM15, CD40LG, WASH6P, SETD1A, DOCK8, LIMS2, ARL10, RALGDS, PSD4, TNFRSF25, GABRE, PPP1R12C

Transcription factor: MEF2D (myocyte enhancer factor 2D)
